Phenotype: Torus palatinus
Species: Homo sapiens
Database: Human Phenotype Ontology gene annotations
Description: A bony protrusion present on the midline of the hard palate.
Identifier: HP:0100789
Synonyms: Palatal tori; Palatal torus; Palate exostoses
Parent terms: is a Abnormal hard palate morphology

Genes with this phenotype in their diseases (6):
- PRR12 (proline rich 12): neuroocular syndrome 1 (OMIM:619539, 1/3)
- KCTD1 (potassium channel tetramerization domain containing 1): dental radicular dysplasia (OMIM:621434, 2/9)
- ZBTB20 (zinc finger and BTB domain containing 20): Primrose syndrome (OMIM:259050, 2/8)
- LRP5 (LDL receptor related protein 5): autosomal dominant osteopetrosis 1 (OMIM:607634, 3/10); Endosteal hyperostosis, Worth type (ORPHA:2790, very frequent); autosomal dominant osteosclerosis, Worth type (OMIM:144750)
- SHH (sonic hedgehog signaling molecule): solitary median maxillary central incisor syndrome (OMIM:147250)
- LRP6 (LDL receptor related protein 6): autosomal dominant osteopetrosis 4 (OMIM:621449, 5/5)
